Organism: Caenorhabditis elegans
Source: WormEnrichr library GO Biological Process AutoRIF
Set type: genes linked to the term through PubMed papers that mention both

Genes (96):
air-1 air-2 ani-1 aspm-1 bmk-1 bub-1 cccp-1 ccep-290 cdk-1 cdk-11.1 cdk-2 cki-2 cls-2 cyb-3 cyl-1 czw-1 daf-18 dhc-1 dnc-1 dnc-2 dog-1 emb-30 F46C5.9 fzy-1 gei-17
gld-2 goa-1 gpa-16 gpr-1 hal-3 hcp-3 hcp-4 him-10 ify-1 ima-1 ima-2 ima-3 klp-15 klp-16 klp-18 klp-19 klp-7 knl-1 let-92 let-99 lfi-1 lid-1 lig-4 lin-41 lin-5
mat-3 mdf-1 mdf-2 meg-1 mei-1 mei-2 mel-28 mesp-1 mif-2 mix-1 npp-15 oma-1 oma-2 ooc-3 ooc-5 paa-1 pph-4.1 pph-4.2 ran-1 rsa-1 rsa-2 san-1 sas-1 sas-4 sas-5
sas-6 smo-1 spd-1 spd-2 spd-5 spe-11 spe-6 spn-4 such-1 sur-6 tac-1 tba-1 tba-2 tpxl-1 ubc-9 ulp-1 ulp-4 zen-4 zyg-1 zyg-8 zyg-9

Gene list: spindle assembly (GO:0051225)
